GO term: structural constituent of eye lens
Species: Rattus norvegicus
Database: Gene Ontology annotations
Description: The action of a molecule that contributes to the structural integrity of the lens of an eye.
Identifier: GO:0005212
Parent terms: is a structural molecule activity
Aspect: molecular function
Evidence codes: IBA biological aspect of ancestor; IDA direct assay; IEA electronic annotation; IMP mutant phenotype; ISO sequence orthology; NAS non-traceable author statement; TAS traceable author statement

Genes annotated directly (16):
- Bfsp1 (beaded filament structural protein 1): enables, NAS PMID:1378722; IEA; IBA; ISO
- Bfsp2 (beaded filament structural protein 2): enables, ISO
- Cpox (coproporphyrinogen oxidase): enables, IEA; ISO
- Cryaa (crystallin, alpha A): enables, TAS PMID:1429679; IEA
- Cryab (crystallin, alpha B): enables, TAS PMID:2912453; IEA
- Cryba4 (crystallin, beta A4): enables, IDA PMID:11773034; IBA
- Crybb1 (crystallin, beta B1): enables, IDA PMID:11773034; IBA
- Crybb2 (crystallin, beta B2): enables, IBA; IEA; ISO
- Crybb3 (crystallin, beta B3): enables, IDA PMID:11773034; TAS PMID:3879970; IBA
- Crygb (crystallin, gamma B): enables, IBA; ISO
- Crygc (crystallin, gamma C): enables, TAS PMID:6294661; IBA
- Crygd (crystallin, gamma D): enables, IMP PMID:7849105; IBA; ISO
- Cryge (crystallin, gamma E): enables, TAS PMID:6319707; IBA
- Crygs (crystallin, gamma S): enables, IBA; IEA; ISO
- Mip (major intrinsic protein of lens fiber): enables, IEA; ISO
- Vim (vimentin): enables, ISO

Genes annotated directly: enables, IBA (6):
- Cryba1 (crystallin, beta A1)
- Cryba2 (crystallin, beta A2)
- Crybg3 (crystallin beta-gamma domain containing 3)
- Cryga (crystallin, gamma A)
- Crygf (crystallin, gamma F)
- Crygn (crystallin, gamma N)

Genes annotated directly: enables, IEA (4):
- C8h11orf52 (similar to human chromosome 11 open reading frame 52)
- Hspb2 (heat shock protein family B (small) member 2)
- Hspb6 (heat shock protein family B (small) member 6)
- Lim2 (lens intrinsic membrane protein 2)
